# CHLOROBENZILATE

Organism: Homo sapiens
Source: DSigDB
Evidence: PubChem bioassay activity

Targets (5):
- AR (androgen receptor): Potency 19.4938 uM; Potency 19.5279 uM; Potency 68.5896 uM
- CYP19A1 (cytochrome P450 family 19 subfamily A member 1): Potency 4.3718 uM; Potency 30.6379 uM
- NR3C1 (nuclear receptor subfamily 3 group C member 1)
- ESR1 (estrogen receptor 1): Ratio Potency (uM) 46.6969 uM; Potency 54.941 uM; Potency 55.4994 uM; Ratio Potency (uM) 57.0904 uM
- AHR (aryl hydrocarbon receptor): Potency 24.5842 uM; AhR Potency (uM) 61.1306 uM
